LGALS9
Homo sapiens, Enrichr library BioPlex 2017

Set type: proteins that physically interact with the named protein or belong to its complex
Resource: http://bioplex.hms.harvard.edu/

Genes (64):
- ACP2 (acid phosphatase 2, lysosomal)
- ALCAM (activated leukocyte cell adhesion molecule)
- ATG9A (autophagy related 9A)
- ATP11C (ATPase phospholipid transporting 11C (ATP11C blood group))
- ATP13A3 (ATPase 13A3)
- ATP2B4 (ATPase plasma membrane Ca2+ transporting 4)
- C2CD5 (C2 calcium dependent domain containing 5)
- CD109 (CD109 molecule)
- CD276 (CD276 molecule)
- CD47 (CD47 molecule)
- CD58 (CD58 molecule)
- CD63 (CD63 molecule)
- CLCN3 (Cl-/H+ antiporter 3)
- COLEC12 (collectin subfamily member 12)
- CSPG4 (chondroitin sulfate proteoglycan 4)
- DAG1 (dystroglycan 1)
- ECE1 (endothelin converting enzyme 1)
- ENPP4 (ectonucleotide pyrophosphatase/phosphodiesterase 4)
- FBLN1 (fibulin 1)
- FN1 (fibronectin 1)
- IGSF3 (immunoglobulin superfamily member 3)
- ITGA4 (integrin subunit alpha 4)
- ITGB1 (integrin subunit beta 1)
- KIAA0319L (KIAA0319 like)
- KIAA1549 (KIAA1549)
- LAMA1 (laminin subunit alpha 1)
- LAMA4 (laminin subunit alpha 4)
- LAMB1 (laminin subunit beta 1)
- LGALS3 (galectin 3)
- LGALS9B (galectin 9B)
- LGALS9C (galectin 9C)
- LNPEP (leucyl and cystinyl aminopeptidase)
- LRP1 (LDL receptor related protein 1)
- MAN2B1 (mannosidase alpha class 2B member 1)
- MET (MET proto-oncogene, receptor tyrosine kinase)
- MFAP3 (microfibril associated protein 3)
- MPZL1 (myelin protein zero like 1)
- MRC2 (mannose receptor C-type 2)
- NAGLU (N-acetyl-alpha-glucosaminidase)
- NHERF2 (NHERF family PDZ scaffold protein 2)
- NID1 (nidogen 1)
- NID2 (nidogen 2)
- OSTM1 (osteoclastogenesis associated transmembrane protein 1)
- PBK (PDZ binding kinase)
- PLXNA1 (plexin A1)
- PODXL (podocalyxin like)
- PTGFRN (prostaglandin F2 receptor inhibitor)
- PTPN11 (protein tyrosine phosphatase non-receptor type 11)
- PTPRJ (protein tyrosine phosphatase receptor type J)
- PTPRK (protein tyrosine phosphatase receptor type K)
- RNF13 (ring finger protein 13)
- RRAGB (Ras related GTP binding B)
- RRAGC (Ras related GTP binding C)
- SLC12A2 (solute carrier family 12 member 2)
- SLC12A4 (solute carrier family 12 member 4)
- SLC12A6 (solute carrier family 12 member 6)
- SLC12A7 (solute carrier family 12 member 7)
- SLC38A9 (solute carrier family 38 member 9)
- SLC4A7 (solute carrier family 4 member 7)
- SLC6A6 (solute carrier family 6 member 6)
- SLC9A6 (solute carrier family 9 member A6)
- SORL1 (sortilin related receptor 1)
- TSPAN3 (tetraspanin 3)
- ZER1 (zyg-11 related cell cycle regulator)
